# PBX1 (PBX homeobox 1)

Organism: Homo sapiens
Source: ChEA3 tissue library, lymphatic
Content: genes co-expressed with the factor in samples of this tissue

Co-expressed genes (300):
PRIMA1, DPYSL3, IL17RD, COL12A1, ZNF503, CRABP2, DSP, SPON1, PTGS1, KCNK15, SCGB2A1, ESRP1, ANTXR1, PCDHB3, AHNAK2, EMX2, RNF180, LUM, FGFR2, NFIX, AOPEP, ADAMTS12, PRKCI, DAPL1, CDC42EP4,
CLDN3, PKP4, RSPO3, RP11-112L18.1, C1QL4, LAPTM4B, PARD3, ITGBL1, ST6GALNAC5, SLC34A2, KLK10, NFIA, NTM, OSBPL1A, SULF1, ARHGEF34P, NHS, KLK8, SH3PXD2A, LRRTM1, RP13-644M16.5, RP11-17M15.4, NYNRIN, TNNI3, MXRA5,
MTND5P35, PALLD, EPHX3, SPINT2, PDE3A, KLK7, OR7E28P, RP13-644M16.1, LEMD1, PCDHA6, DACT1, MRPL35P1, POU2F3, AC007618.3, CYP4Z1, TEAD3, TENM4, CALB1, BGN, MECOM, MTCO3P8, PLPPR4, RNF182, RP11-64D22.5, OR2W1,
DPEP3, HSD11B2, MTND5P30, TPD52L1, RP11-14I2.2, PLEKHH2, EDNRA, C1orf198, OR5D17P, PLXDC2, MMP2, M1AP, EPHB3, IGFBP5, MEIS1, ANKRD65, ENAH, SCNN1A, IGSF9, ZBTB7C, KLK6, NCKAP5, OR9G3P, SGCD, CYP4A27P,
EPB41L1, EPCAM, ZNF704, PLEKHA6, ARNT2, CHEK2P3, HNMT, BCAM, ADGRA3, OR7E89P, ALDH7A1, LGR4, PCYOX1, MTATP6P9, MTCO1P47, OR10C1, C1orf226, CTTNBP2, CTB-95B16.1, UNC5B, WT1, ROS1, TEAD1, H1-1, LONRF2,
PTPN3, CLDN10, PCDHB17P, MTCYBP5, LAMC2, RASAL2, PHYHIPL, CTCFL, IGKV1-12, STK3, KRTAP11-1, AC002075.3, SMARCD3, SERTAD4, KCTD1, CPE, CELSR2, COL6A3, TPM1, SAMD12, OR5AZ1P, ATP6V1B1, ITGB6, VTCN1, MTND5P27,
SFRP1, MIMS2, MRAS, SMR3A, DTNA, KLK11, SUSD2, FZD1, LRRC15, RP3-399J4.1, OR51P1P, SPIN1, LAPTM4A, COL16A1, MTATP6P31, NEO1, WASL, OR14J1, ESR1, CDC50B, PRSS37, OBP2A, UGT2B7, RP11-126O22.3, ISLR,
KLK13, ERBB4, CSRNP3, NFIC, NIPAL2, FNDC1, TGFB3, CCN4, GJA8, CLEC5A, SBSPON, FXYD4, MTCO1P12, E2F6P4, PRRX1, VCAN, VAPB, GLI2, MUC1, RP11-126O22.6, HID1, DNALI1, KCNMB2, PCDHB14, MYH14,
AC130360.7, DSG2, TNS1, APCDD1, MXRA8, LYNX1, EDIL3, RP11-301M17.2, SLC25A27, OR4A50P, RP1-81D8.5, EYA2, CH17-60O17.7, PLCXD3, DLG5, C1orf210, STXBP1, MFAP5, CDON, FHIP1A, IGLV3-27, DDR2, HHLA1, PCDHA11, KIF13A,
MYLK, PPP1R14C, MGST3, KANK4, SEMA5A, GPC6, ROR2, RHPN2, FGF18, MYOZ2, COL14A1, ID4, TSPYL5, MTCO2P12, PRDM6, ITGA8, CMBL, MTCO1P9, SIX4, SERPING1, MTCO1P55, C1S, GTF2IRD1, GUCY1B1, INHBA,
ESYT2, SEC31A, NOTCH3, MTCO2P18, RP11-507K12.1, DOK5, VIM2P, AP000349.1, AP000349.2, ANGPTL2, MISP, PAX8, ABCC9, MTND6P11, MAP2, RIMBP2, LRRK1, CTSK, ABCA10, FOLR1, PTGIS, PDGFRB, CCDC6, PRELP, CPED1,
RBPMS, PDE5A, GXYLT2, CLDN4, OR9G9, NEURL1B, ABI2, PRKAA2, CACHD1, ALDH1B1, TCEA3, CCDC3, MTCL2, OR7E5P, SYNPO2, SMOC2, RP1-300I2.3, CACNA2D1, BNIPL, GPRC5B, PCDHB10, ANO1, AEBP1, SPECC1, MSLN
